# 15940248-SuppTable1

Organism: Homo sapiens
Source: Harmonizome dataset GeneSigDB Published Gene Signatures
Set type: PubMedID
Association: gene-PubMedID associations by PubMedID of publication reporting gene signature
Measurement: association by data aggregation

Genes (81):
RBP1, HOXA5, KLF2, SULF1, GPM6B, NAMPTP1, C1R, PRKCB, MFAP2, BIRC3, ACKR3, EFHD1, ART4, ADD3, PTGER3, FN1, CXADR, JUN, EZR, MSX1, MAP3K5, DAPK1, MAFF, GATA2, C1S,
MS4A4A, DDB2, COL1A1, SATB2, APOL3, PTCH1, TRPS1, HIVEP2, SOX4, MMP11, CBX7, TFPI, NAMPT, COL4A2, NR3C1, CRMP1, GSDME, SOX17, LTBP1, PDLIM1, COL4A1, RARRES2, ADH1B, BCL6, RTN3,
LTBP2, FDXR, HEPH, COL5A2, WFS1, NFIB, KLF5, NDRG1, EGR1, HSPA1B, LEPR, COL3A1, EDNRA, MEST, EFNB2, CITED2, TNXA, HTR2B, TYMS, PDE8B, COL9A2, SMAD7, NR4A2, GADD45B, ERCC3,
PLP1, ATF3, TFAP2C, ODC1, KLF4, LOXL2

Study: PMID:15940248
Link: http://genesigdb.org/genesigdb/signaturedetail.jsp?signatureId=15940248-SuppTable1
